Organism: Homo sapiens
Source: MSigDB 2026.2.Hs, GO biological process

Members (8):
LRP2, MARCHF2, LDLR, CD81, LAPTM5, RNF128, LRP1, GGA3

Set: GOBP_POSITIVE_REGULATION_OF_PROTEIN_CATABOLIC_PROCESS_IN_THE_VACUOLE
positive regulation of protein catabolic process in the vacuole
Exact source: GO:1904352
